Organism: Homo sapiens
Source: Harmonizome dataset DisGeNET Gene-Disease Associations
Set type: disease
Association: gene-disease associations curated from genetic association studies
Measurement: genetic association by data aggregation from genome-wide association and other genetic association studies

Genes (71):
ERBB2 IDH1 GATA2 DDX41 H2AX CEBPA CAV1 RECQL4 DOCK11 CDKN1A SHH PLXNA3 TWSG1 ESR1 CDKN2A ANKRD26 BCL2 IFNA13 BRCA1 BCL10 TP53 SMARCB1 HSP90AA1 IFNA1 ATF2
RAF1 CHEK2 DCN CD44 IRF7 DCK AHSA1 TOP2B BAP1 RB1 B2M SFRP2 PCNA MUTYH RUNX1 ZDHHC9 OCLN DNA2 RPS19 RALBP1 NF1 WT1 AR DLL4 BRCA2
MLH1 RNASE3 SKP2 SRP72 CHEK1 PKM ATM CREG1 HIF1A NF2 CPSF6 EGFR IGFBP7 CDKN2B CDH1 CYP19A1 RBM17 PTEN ETV6 MDM2 CDK2

Gene list: Li-Fraumeni Syndrome
An autosomal dominant disease characterized by increases risk of developing several types of cancer, including breast cancer, osteosarcomata and soft tissue sarcomata. (Human Disease Ontology, DOID_3012)
Link: https://www.disgenet.org/browser/0/1/0/C1836482
